Organism: Homo sapiens
Source: Gene Ontology annotations
Aspect: molecular function
Evidence codes: EXP inferred from experiment; IBA biological aspect of ancestor; IDA direct assay; IEA electronic annotation; IMP mutant phenotype

Genes annotated directly (5):
- NOP2 (NOP2 nucleolar protein): enables, IDA PMID:26196125; IMP PMID:36161484; IBA
- NSUN2 (NOP2/Sun RNA methyltransferase 2): enables, IBA
- NSUN4 (NOP2/Sun RNA methyltransferase 4): enables, EXP PMID:21531335; EXP PMID:23022348; IBA
- NSUN5 (NOP2/Sun RNA methyltransferase 5): enables, IDA PMID:31428936; IDA PMID:31722427; IBA; IEA
- NSUN6 (NOP2/Sun RNA methyltransferase 6): enables, IBA

GO term: rRNA (cytosine-C5-)-methyltransferase activity
Catalysis of the transfer of a methyl group from S-adenosyl-L-methionine to cytosine to form 5-methylcytosine in small subunit ribosomal RNA.
Identifier: GO:0009383
Parent terms: is a C-methyltransferase activity; is a rRNA (cytosine) methyltransferase activity
